zinc ion import across plasma membrane (GO:0071578)
Homo sapiens, miEAA, GO Annotations indirect mature

microRNAs (41):
- hsa-miR-1-3p
- hsa-miR-101-3p
- hsa-miR-126-3p
- hsa-miR-1260b
- hsa-miR-135a-5p
- hsa-miR-135b-5p
- hsa-miR-137-3p
- hsa-miR-139-5p
- hsa-miR-144-3p
- hsa-miR-155-5p
- hsa-miR-15b-5p
- hsa-miR-16-5p
- hsa-miR-192-5p
- hsa-miR-205-5p
- hsa-miR-215-5p
- hsa-miR-25-3p
- hsa-miR-26b-5p
- hsa-miR-30c-1-3p
- hsa-miR-3140-5p
- hsa-miR-3163
- hsa-miR-32-5p
- hsa-miR-323a-5p
- hsa-miR-331-3p
- hsa-miR-335-5p
- hsa-miR-33a-5p
- hsa-miR-3614-3p
- hsa-miR-363-3p
- hsa-miR-367-3p
- hsa-miR-410-3p
- hsa-miR-4729
- hsa-miR-4766-5p
- hsa-miR-488-3p
- hsa-miR-539-5p
- hsa-miR-548v
- hsa-miR-580-3p
- hsa-miR-646
- hsa-miR-7849-3p
- hsa-miR-889-5p
- hsa-miR-9-5p
- hsa-miR-92a-3p
- hsa-miR-92b-3p
